Organism: Xenopus tropicalis
Source: Alliance of Genome Resources disease annotations
Evidence codes: IEA electronic annotation

Associated genes (27):
- dll1 (delta-like 1): marker via orthology, IEA based on DLL1 (Hsa)
- crp.1 (C-reactive protein, pentraxin-related, gene 1): marker via orthology, IEA based on CRP (Hsa)
- fcrla (high affinity immunoglobulin gamma Fc receptor I): implicated via orthology, IEA based on FCGR2A (Hsa)
- il21r (interleukin 21 receptor): implicated via orthology, IEA based on IL21R (Hsa)
- LOC100496716 (interleukin-18): implicated via orthology, IEA based on IL18 (Hsa)
- fcgr1 (Fc receptor, IgG, high affinity I): implicated via orthology, IEA based on FCGR2A (Hsa)
- jag1 (jagged 1): marker via orthology, IEA based on JAG1 (Hsa)
- LOC100494132 (Fc receptor-like protein 6): implicated via orthology, IEA based on FCGR2A (Hsa)
- mbl2 (mannose binding lectin 2): implicated via orthology, IEA based on MBL2 (Hsa)
- LOC116406860 (Fc receptor-like protein 3): implicated via orthology, IEA based on FCGR2A (Hsa), FCGR3A (Hsa)
- apcs.2 (amyloid P component, serum, gene 2): marker via orthology, IEA based on CRP (Hsa)
- ifng (interferon gamma): implicated via orthology, IEA based on IFNG (Hsa)
- crh (corticotropin releasing hormone): implicated via orthology, IEA based on CRH (Hsa)
- crh.2 (corticotropin releasing hormone gene 2): implicated via orthology, IEA based on CRH (Hsa)
- apcs.3 (amyloid P component, serum gene 1): marker via orthology, IEA based on CRP (Hsa)
- XB5960289 (provisional ortholog of Fc receptor like 4): implicated via orthology, IEA based on FCGR2A (Hsa)
- eln1 (tropoelastin 1): implicated via orthology, IEA based on ELN (Hsa)
- mmp2 (matrix metallopeptidase 2): implicated via orthology, IEA based on MMP2 (Hsa)
- mfge8 (milk fat globule-EGF factor 8 protein): implicated via orthology, IEA based on MFGE8 (Hsa)
- ptpn22 (protein tyrosine phosphatase non-receptor type 22): implicated via orthology, IEA based on PTPN22 (Hsa)
- crp.2 (C-reactive protein, pentraxin-related, gene 2): marker via orthology, IEA based on CRP (Hsa)
- mhc2-dab (major histocompatibility complex, class II, DA beta): implicated via orthology, IEA based on HLA-DRB1 (Hsa)
- fcrlb (Fc receptor like B): implicated via orthology, IEA based on FCGR2A (Hsa)
- LOC116406858 (high affinity immunoglobulin gamma Fc receptor I-like): implicated via orthology, IEA based on FCGR2A (Hsa), FCGR3A (Hsa)
- il18 (interleukin 18 gene 1): implicated via orthology, IEA based on IL18 (Hsa)
- LOC100494460 (Fc receptor-like protein 2): implicated via orthology, IEA based on FCGR2A (Hsa)
- mmp9.2 (matrix metallopeptidase 9 gene 2): implicated via orthology, IEA based on MMP9 (Hsa)

Disease: temporal arteritis
A central nervous system vasculitis that is characterized by inflammation of the lining of arteries, often arteries in the head.
Identifier: DOID:13375
Synonyms: cranial arteritis; giant cell aortic arteritis; giant cell aortitis; Giant Cell Aortitis, Horton's; Giant Cell Arteritis; Horton's Disease
Parent terms: is a autoimmune disease of central nervous system; is a autoimmune disease of cardiovascular system; is a central nervous system vasculitis; is a primary immunodeficiency disease; is a Arteritis; is a vascular skin disease
